Kinase: TSSK2 (testis specific serine kinase 2)
Organism: Homo sapiens
Source: KEA3, BioGRID 2021 library
Content: binding partners from BioGRID

Interacting proteins (12):
- TSKS (testis specific serine kinase substrate)
- LZTS2 (leucine zipper tumor suppressor 2)
- PTPRD (protein tyrosine phosphatase receptor type D)
- SRRT (serrate, RNA effector molecule)
- TSEN15 (tRNA splicing endonuclease subunit 15)
- FAM229B (family with sequence similarity 229 member B)
- SKIC2 (SKI2 subunit of superkiller complex)
- APP (amyloid beta precursor protein)
- TSSK2 (testis specific serine kinase 2)
- HSP90AA1 (heat shock protein 90 alpha family class A member 1)
- ZC3H15 (zinc finger CCCH-type containing 15)
- SIPA1L1 (signal induced proliferation associated 1 like 1)
